Organism: Drosophila melanogaster
Source: Gene Ontology annotations
Aspect: molecular function
Evidence codes: IMP mutant phenotype

Genes annotated directly (3):
- w (white): enables, IMP PMID:18931318
- st (scarlet): enables, IMP PMID:18931318
- bw (brown): enables, IMP PMID:18931318

GO term: amine transmembrane transporter activity
Enables the transfer of amines, including polyamines, from one side of a membrane to the other. Amines are organic compounds that are weakly basic in character and contain an amino (-NH2) or substituted amino group.
Identifier: GO:0005275
Synonyms: amine/polyamine transmembrane transporter activity; amino acid-polyamine transmembrane transporter activity
Parent terms: is a transmembrane transporter activity
